microRNA set: positive regulation by host of viral genome replication (GO:0044829)
Species: Homo sapiens
Database: miEAA, GO Annotations indirect mature

microRNAs (225):
hsa-miR-2276-5p, hsa-miR-548q, hsa-miR-3148, hsa-miR-98-5p, hsa-miR-7114-5p, hsa-miR-16-5p, hsa-miR-7110-3p, hsa-miR-4538, hsa-miR-26a-5p, hsa-miR-30a-5p, hsa-miR-6811-3p, hsa-miR-4639-3p, hsa-miR-6784-5p, hsa-miR-572, hsa-miR-6124, hsa-miR-367-3p, hsa-miR-4696, hsa-miR-4699-5p, hsa-miR-7978, hsa-miR-383-3p, hsa-miR-3190-3p, hsa-miR-8068, hsa-miR-370-3p, hsa-miR-363-3p, hsa-miR-4776-3p,
hsa-miR-4680-3p, hsa-miR-6081, hsa-miR-4300, hsa-miR-3146, hsa-miR-1202, hsa-miR-4316, hsa-miR-26b-5p, hsa-miR-4477b, hsa-miR-4647, hsa-miR-3974, hsa-miR-107, hsa-miR-365b-3p, hsa-miR-8080, hsa-miR-30e-5p, hsa-miR-7150, hsa-miR-5194, hsa-miR-100-5p, hsa-miR-3972, hsa-miR-4659a-5p, hsa-miR-4708-3p, hsa-miR-4745-5p, hsa-miR-5590-5p, hsa-miR-877-3p, hsa-miR-1207-5p, hsa-miR-193b-3p,
hsa-miR-1208, hsa-miR-361-3p, hsa-miR-6833-5p, hsa-miR-665, hsa-let-7b-5p, hsa-miR-16-2-3p, hsa-miR-424-5p, hsa-miR-4731-3p, hsa-miR-6750-3p, hsa-miR-30b-5p, hsa-miR-4709-3p, hsa-miR-24-3p, hsa-miR-877-5p, hsa-miR-4499, hsa-miR-3184-5p, hsa-miR-548ag, hsa-let-7g-5p, hsa-miR-339-5p, hsa-miR-4456, hsa-miR-25-3p, hsa-miR-219b-3p, hsa-miR-23b-3p, hsa-miR-423-5p, hsa-miR-181d-3p, hsa-miR-4759,
hsa-miR-7159-3p, hsa-miR-8485, hsa-miR-15a-5p, hsa-miR-96-3p, hsa-miR-93-3p, hsa-miR-7161-5p, hsa-miR-1276, hsa-miR-767-3p, hsa-miR-297, hsa-miR-6090, hsa-miR-652-3p, hsa-miR-185-5p, hsa-miR-6888-5p, hsa-miR-6738-5p, hsa-miR-96-5p, hsa-miR-4457, hsa-miR-34a-5p, hsa-miR-5186, hsa-miR-103a-3p, hsa-miR-3934-3p, hsa-miR-5591-5p, hsa-miR-4427, hsa-miR-7157-5p, hsa-miR-6732-5p, hsa-miR-2861,
hsa-miR-219a-2-3p, hsa-miR-129-5p, hsa-miR-4795-3p, hsa-miR-4736, hsa-miR-520d-5p, hsa-miR-675-3p, hsa-miR-505-5p, hsa-miR-548ai, hsa-miR-3194-5p, hsa-miR-3065-3p, hsa-miR-3978, hsa-miR-1294, hsa-miR-3074-5p, hsa-miR-126-5p, hsa-miR-3192-3p, hsa-miR-5579-5p, hsa-miR-4635, hsa-miR-6794-3p, hsa-miR-192-5p, hsa-miR-149-5p, hsa-miR-484, hsa-miR-125b-5p, hsa-miR-219b-5p, hsa-miR-4678, hsa-miR-6764-3p,
hsa-miR-296-3p, hsa-miR-362-3p, hsa-miR-155-5p, hsa-miR-340-3p, hsa-miR-613, hsa-miR-6871-5p, hsa-miR-501-5p, hsa-miR-324-3p, hsa-miR-3150b-3p, hsa-miR-215-5p, hsa-miR-30d-5p, hsa-miR-6734-5p, hsa-miR-6726-5p, hsa-miR-1226-3p, hsa-miR-4655-5p, hsa-miR-5681b, hsa-miR-6834-3p, hsa-miR-548c-3p, hsa-miR-654-3p, hsa-miR-302c-5p, hsa-miR-6873-3p, hsa-miR-6516-3p, hsa-miR-4274, hsa-miR-5583-3p, hsa-miR-6817-3p,
hsa-miR-1914-3p, hsa-miR-4481, hsa-miR-423-3p, hsa-miR-186-5p, hsa-miR-4763-3p, hsa-miR-342-3p, hsa-miR-6840-3p, hsa-miR-6824-3p, hsa-miR-4310, hsa-miR-125a-5p, hsa-miR-1-3p, hsa-miR-4668-3p, hsa-miR-30c-5p, hsa-miR-3922-5p, hsa-miR-6771-3p, hsa-miR-301a-3p, hsa-miR-615-3p, hsa-miR-329-3p, hsa-miR-92a-3p, hsa-miR-92b-3p, hsa-miR-4803, hsa-miR-195-5p, hsa-miR-6499-3p, hsa-miR-1260b, hsa-miR-455-3p,
hsa-miR-221-3p, hsa-miR-497-5p, hsa-miR-589-3p, hsa-miR-4659b-5p, hsa-miR-548l, hsa-miR-6838-5p, hsa-miR-4453, hsa-miR-3680-5p, hsa-miR-365a-3p, hsa-miR-8066, hsa-miR-6735-3p, hsa-miR-3143, hsa-miR-6516-5p, hsa-miR-136-5p, hsa-miR-17-5p, hsa-miR-765, hsa-miR-6827-5p, hsa-miR-570-5p, hsa-miR-5087, hsa-miR-6893-3p, hsa-miR-548u, hsa-miR-4328, hsa-miR-3151-3p, hsa-miR-6816-3p, hsa-miR-32-5p,
hsa-miR-659-3p, hsa-miR-4299, hsa-miR-503-5p, hsa-miR-101-3p, hsa-miR-8078, hsa-miR-106b-5p, hsa-miR-548ba, hsa-miR-4426, hsa-miR-4482-3p, hsa-miR-377-3p, hsa-miR-93-5p, hsa-miR-4784, hsa-miR-18a-5p, hsa-miR-421, hsa-miR-3149, hsa-miR-505-3p, hsa-miR-4801, hsa-miR-7850-5p, hsa-miR-4441, hsa-miR-206, hsa-miR-920, hsa-miR-4662b, hsa-miR-29b-2-5p, hsa-miR-15b-5p, hsa-miR-197-3p
